snps
Homo sapiens, Harmonizome dataset GeneRIF Biological Term Annotations

Set type: biological term
Association: gene-biological term associations from literature-supported statements describing functions of genes
Measurement: association by literature curation

Genes (1395):
PRDX1, SEPHS1, NAMPT, MSH6, PDYN, LGALS2, CBS, ITGA1, DAO, CD86, C5, MIR605, FPGS, VSNL1, ANG, NTRK2, SORL1, SSTR2, MYLK, GALNT2, VWF, FGF7, CASC15, NFKBIB, DDX39B,
MTRR, IRS1, ACKR1, CHIT1, SLC2A9, PRL, CACNB2, CYP2C9, MRPL19, EDA2R, HSPG2, ROBO1, UGT1A4, GRIA4, RETREG1, NKX2-5, KLRD1, RUNX2, RECK, PTGFR, ALCAM, ERBB2, PRKCI, NR1H2, PIN1,
USP24, XPC, GDF2, MDM2, ARL15, NR5A2, PMP22, TECTA, SOCS1, NOG, IL10RA, SFTPD, NHERF1, ZBTB38, PRDM9, APOBEC3G, RLS4, PRM2, KCNJ2, PTH2R, SPIB, IL17A, MX1, POSTN, CYP2A6,
MIR155, CST3, NAT1, SMPD2, POR, MAP3K1, BCR, IL1RN, CASC16, ADRA2A, KCNA1, PDE4D, GCH1, DVL2, KCNJ10, HLA-DPA1, TNFSF4, FZD6, FYN, CACNA1A, MSH2, FLT1, REN, CLPTM1L, PRDM1,
ATF6, UMOD, GLCE, NRG1, AR, NLRP1, YAP1, SCAF4, PSTPIP1, KCNE1, RORA, GNPDA2, CYP27B1, USP36, SCN10A, PCM1, ADCY2, ACADM, RGS5, ATOH7, GSDMA, NTSR1, PCSK1, BRIP1, ENPP1,
VDR, IL16, HSD17B1, PROKR1, ADAMTS19, ITCH, PRLR, CYP7A1, HMGN3, CHRM1, HLX, RAD51, CLEC16A, TIMP2, HHEX, CNTNAP4, CTLA4, NEUROG3, GCLM, ABCG8, ALOX5AP, ABCG2, NRDC, HOXC5, CFB,
COL4A1, AMPD1, GABRG2, CD4, JAK2, CAV2, FNDC5, VAV3, GH1, CREM, ASS1, TXNRD1, CMYA5, CALCA, IDE, SNX3, IMPDH2, TNFRSF1B, STAT1, MYH14, SLC16A2, IGF1, KLK3, IL13RA2, FADS2,
ARNT, COL1A1, PROC, LTF, XRCC1, G6PC2, ICOS, LY86, NTNG2, HMCN1, IFNG, TLR4, PICALM, FABP5, HSD11B1, CYP1B1, AGXT2, CCR6, HTR1B, CD48, ATM, ERBB3, MSX1, IRGM, RARA,
CCBE1, KCNN3, ALDH1L1, ATXN2, STEAP4, KCNS3, TRIB1, CALHM2, AGER, IRAK1, OPRK1, MLH1, C2, MYO9B, COL9A2, ACD, SLC6A9, ENTPD1, PTX3, CDKN2A, SLC2A10, PDCD1LG2, GAL, SIPA1, BDNF,
OXTR, NR4A1, APOA5, PGR, DEXI, SCN5A, DCN, PLXNA4, NOTCH4, ARMS2, MMP13, GNAS, CHRNB2, CHRNA3, PLS3, LY75, EYS, ABCC8, IL2RA, IFNLR1, PSCA, CD274, DIO2, STAT5B, FASLG,
PAX9, GRIK2, CSMD1, ITLN1, MYB, SOD3, SPATS2L, ERBB4, NEFL, DTNBP1, IL4, SMAD7, PTPRO, LRP5, CD22, APOC3, ADIPOQ, AGT, HBS1L, VAPA, AURKA, DDR1, BCO1, CD28, HNF1B,
CHAT, PARD3, VIP, RETN, THBS1, KCNA5, NPTX2, GATA4, FSHR, XDH, TSLP, XPA, POLG, CDKN2B-AS1, RFTN1, CISH, TLR1, GRIA1, RYR3, SLC1A1, ALPL, CXCR5, SUMO4, PTPRS, ADAMTS16,
NPAS2, LMX1A, HTR6, CACNA1S, MTR, KLF5, MC3R, MMP8, BNC2, NOS1AP, SNAP25, MYO3A, ELP4, INSR, HSP90AB1, TYRP1, VCAN, C3, CYP24A1, GDNF, DRD1, HLA-A, BAG6, RAG1, LHX3,
POLE, ENDOG, PRKN, HDC, HLA-DRB1, IL1A, CD36, PLA2R1, GJB2, TYK2, ZAP70, GPX3, TNFRSF18, SCAP, DAZL, NR3C1, TAS2R38, GABPA, PSORS1C2, GC, PTGS1, XRCC2, TGIF1, DIRAS2, CIITA,
KCNH2, EPAS1, LCE3C, WRAP53, ABCC4, SLC26A9, SCD, CHRM2, SP110, TNFRSF1A, NPY, SETD7, TFPI, GRIN2B, CYP3A5, STK39, ALOX5, NADSYN1, LHB, CNR1, TGFB1, ENAM, CAPN10, PPOX, NUDT1,
ADH1A, GCK, IL3, SFRP1, CYP4F2, LSP1, TLR5, WNT16, VKORC1, PCSK9, TYR, SLC31A1, MCPH1, TCF7L2, TERT, EWSR1, RAMP1, GNB3, MIR145, RELN, KCNJ5, CTNND2, HTR2A-AS1, IL33R, FOXP3,
SLCO1B3, NRP1, HRH4, AKR1C4, BAAT, CXCR1, BTNL2, IRF6, CHKA, DISC1, ADAM33, PLA2G7, CCL5, CR1, TNC, DUSP12, SLC38A9, PICK1, CTNNB1, APP, DEFB1, FCN2, CXCL12, CSH1, IL15,
FAIM2, SELL, MUC3A, UBASH3A, PRKAA2, CCR2, LEP, PITPNC1, ABCB1, IL4R, IKZF1, MMP9, CALHM1, TOMM40, MMP14, COL2A1, EFEMP1, LOXL1, KLF4, AGTR1, ADORA2A, CRHR1, FAM167A, GSTP1, BMP8B,
LIMK1, TLR3, SERPINC1, BRAP, ADRB1, LAG3, ITGB2, PSMD9, SLC22A5, NME1, CDH17, APOE, XRCC4, ROBO3, ERAP1, CGB3, ADRB3, PELI1, EPHX1, FOXO3, UBD, CARTPT, MIR143, TNFRSF10A, EHD3,
DNASE2, PINK1, CYP1A2, P2RY1, FCER2, IL13, RNLS, PTGDR2, DPYD, KIF5B, IGFBP1, ARVCF, GRN, CLDN1, STRA6, AQP2, TNFSF15, MASP2, MFN2, BUD13, CCDC122, MS4A2, ADIPOR2, CA6, MIF,
SLC22A4, EFHC1, PPARGC1A, HMOX1, PPP1R1B, CHRNA2, NTN4, LRRFIP1, CHEK2, SMAD6, CX3CR1, DSPP, HNF4A, HFE, IL12RB1, NEIL2, SLC22A11, ANXA11, HLA-DQA2, MVB12B, TMEM245, TERC, HSPA4, TNIP1, SPINK5,
FADS3, PPARA, FGB, ACTN3, PTHLH, TSHR, ICAM1, PTGER3, OLIG2, PRRC2A, DNASE1, UGT8, JARID2, WNT3A, MAOA, SLC23A2, KCNE3, DDOST, TRPA1, FOXA2, RNASET2, FBN1, STAT3, OPRL1, OPRD1,
CYP4V2, CEBPE, TNFSF10, VEGFC, IRF3, CXCL13, ROCK1, TYMS, SAA1, ABHD16A, ANK3, CPT1A, ACE, HLA-C, ABCB11, ELAC2, GATA3, KRAS, CYP3A4, TRIB2, ADRA1A, KIAA0040, TP53, SOCS3, NQO1,
BMP2, VIPR1, UQCRB, BMAL1, PTPN11, RBP4, PVT1, IL23A, SLC4A5, TOX3, THBD, LYRM9, IL10RB, PAX3, AHSG, AKT1, NEUROG1, CD46, UGT1A9, SLC28A2, RBFOX1, DAOA, NFKB1, EYA1, PNPO,
MTOR, IL19, PAX4, MAP2K1, TPH2, FOXA1, HTRA1, CD81, TREM1, IGF2, SH2B3, CHRNB4, TNFRSF11A, SLC4A4, NAT9, GSTO1, DAB2IP, TNFAIP3, EPB41, KLRK1, LRCH1, FAAH, IL2, CDH13, NCF2,
PRDX6, ITPA, MIR149, BST1, LPIN2, AHR, NALCN, DNMBP, GSTZ1, FADS1, GSTT1, HTR1A, FEN1, HSD3B2, ABCA7, PTEN, APC, NRG3, DLL1, MC1R, G6PD, UGT1A1, UGT2B15, TPMT, MUC1,
VHL, PYY, HTR2A, CLU, VCAM1, RAB5B, DCBLD2, MYOC, LIN28B, RTEL1, GATA6, ERCC6, IFNL3, SERPINF1, ADAM17, LRP1, CD27, PAX2, EPHX2, IL12A, CD38, PLCE1, LRRTM1, JAK1, SH2B1,
NNAT, CCL2, CHRNA5, TLR6, MLXIPL, PAPSS2, IL31, CXCR2, CCN1, ATP13A2, KCTD15, STAR, FBN2, AXIN2, GHRL, ADM, WDR1, PARP1, PREX1, FCGR2A, NKX3-1, PTPN22, SP4, KCNQ4, KL,
ADIPOR1, PTPRJ, GRM3, MYC, GRM2, CD24, CDH1, GGCX, RPTOR, FOXP2, NPY2R, DCHS2, ATPAF1, KLK13, CYBA, FAM3C, TRAF1, FGG, GRIN1, NFE2L2, DNMT3B, GFM2, CCDC170, ESR1, LAPTM4B,
ADGRL3, MIR27A, MYCL, MTTP, STAT4, NCAM1, HIF1A, EMILIN1, TIMD4, IRAK4, PITX2, FUT2, BRCA1, ZPR1, EBI3, PAX7, APOBEC3H, ACVR2A, ELOVL4, PCDH15, DLGAP1, GABRA4, ITK, LRP6, TMEM26,
DHCR7, EGFR, GCKR, ADAMTS5, KCNJ6, DRD5, TOM1, FGA, ATXN3, RXRA, PTPRD, CPB2, CDA, F11R, PSORS1C1, TOR1A, TBX21, OAS1, POMC, TNFSF13B, TRPC6, ADH1B, WASHC4, NLRP3, SNCA,
ORMDL3, TNNT2, COL5A1, FGFR2, PACRG, SREBF1, RPL21P7, CACNA1C, CD1A, UTF1, BCL9, CD209, PSMD3, FUT3, USF1, THADA, OPRM1, IL10, LPL, SOD1, FABP2, PSMA6, RUNX1, CCL4, SHH,
SLC6A3, PTPN12, PRPH2, SLCO2A1, SIRT1, LTA4H, SMAD3, KCNE2, CD14, HORMAD1, CR2, IL23R, PIK3C2G, SMAD5, GNAT3, MICA, HMGCR, ADH7, UGT2A1, MIR146A, TG, SEC16B, MIR499A, ALOX15, PDLIM5,
IRF5, F11, CFI, NPSR1, APOA4, SULT1A2, MARCO, PDC, EPO, AIF1, HTR3B, HBB, RBM8A, TMPRSS6, KIF6, IL20RB, OCA2, ELN, GABRB3, AVPR2, SCARB1, IL17F, KCNQ1, SMARCA4, LEPR,
PTK2, APOL1, LACC1, SYK, LPA, KDM1A, AMH, CA4, MED1, PER2, PSMB5, PRM1, USP40, GRIA2, ATP1B2, TANK, TOP2B, SEPSECS, SELE, MRPS30, OPTN, IL1B, PPP1R13L, CASP8, CYP17A1,
NR1I2, APOB, KCTD10, GHSR, HLA-B, RUNX3, DGKD, IRF7, FAM241A, HBA1, CILP2, HSPB1, FTO, CHRNB3, CSNK1G2, GLO1, ANXA5, IL6, THRA, NR1H3, TAGAP, TP63, MSMB, PRKCSH, DFFB,
PDGFRB, CXCL8, HRAS, CTNNA3, INPPL1, FNBP1L, SLC11A2, ACHE, CXCR4, CDK2, CASR, FBXO7, KLF2, PMS2, CYP2S1, MMP3, NEDD4L, CCR5, PKN2, HLA-E, PDCD1, IL12B, ZNF385B, GPER1, ASIP,
TP73, CRISPLD2, DNASE1L2, TNFSF14, SLCO2B1, PTTG1, DNASE1L3, GAD2, DKK1, IL18, IFIH1, GJA5, DRD3, KIF21B, CLOCK, KCNN4, GP6, TBL2, GSTA1, INSIG2, ABCA1, FST, ISL1, BCL11A, IL20,
FFAR1, GRIN3A, FCER1A, PRKAB2, SLC25A12, DRD2, CRY1, TGFBR2, CHAF1A, HLA-DQB1, MGP, COL6A1, TRMT11, LUM, ACOT13, PNOC, PLXNA2, CYP2C19, GAB2, CYP1A1, PRDX2, HLA-DPB1, NOS3, GNL1, S1PR3,
ZFP36, C9orf72, TLR2, GPX1, MIAT, IMPA2, SLAMF1, HBFQTL4, FLG, CTAG2, ERCC4, SULT1A1, BRCA2, SREBF2, SERPING1, JAZF1, HACD1, C1QA, TPH1, SLC30A8, GRHL2, MAPT, FCAR, NT5E, CAMK2A,
SERPINE2, HMBS, KCNJ11, TAL1, IL21, NRXN3, KCNK9, MMP1, CD70, MGMT, SELP, TNFRSF13B, ATG16L1, TRIT1, AMELX, ADAMTS13, SV2C, FGD1, CCR3, TMEM18, ERCC2, PROCR, CRYGA, KALRN, FCRL5,
CYP21A2, HNF1A, ESR2, JDP2, LDLR, TRPV6, ITGB3, LAMC1, ETS1, CCND1, RLN2, IBD5, APOA1, LCE3B, RRM1, SLC18A2, CYP2E1, NELL1, OLR1, CACNA1D, ABO, AS3MT, KIAA1217, P2RY12, IL7R,
TLR10, MECP2, GPX4, COL9A3, HBD, ANXA1, MAP3K7, AIRE, DBH, HPSE, SERPINA1, ADA, EDNRA, RAC1, GSDMB, TMEM106B, ARID5B, IGF2BP2, CDH23, NAT2, DGKZ, LINC02694, CREBBP, APOBR, BMPR2,
ZCWPW1, BLM, INSIG1, ACSM4, PITX3, GCLC, RAF1, ABCG5, CHRNA6, CHIA, NTM, RPS6KA2, COMT, TGFBR1, ALS2, PON3, ABCC1, DDC, KLRC1, IKZF3, RIGI, SPARC, HLA-DQA1, CASP9, CKB,
MAOB, EXO1, CHRNA9, ANKK1, UGT2B7, CREB1, ABCB5, ETS2, GRM7, CAV1, UCP2, NEGR1, BLK, PTH1R, RNASE1, CCSER1, CCNB1, GNMT, SOD2, CASQ2, CXCL10, CYP2R1, CD58, DENND1A, DNMT3A,
F7, KMT2C, REV1, MMP12, HMMR, BIRC5, TLR7, SLC4A1, IRAK3, PEAR1, ADRB2, IGF1R, ABCC3, TNF, IMPDH1, GPR180, LGALS3, AIP, TOLLIP, NOS1, LTA, RGS4, SPP1, A4GALT, EXT2,
ENG, APOC1, WFS1, GPX2, IRS2, GHR, DRD4, NOX4, LCT, SLC18A3, MESP1, SIRT3, MMP7, SCN1A, TET1, TCN2, MVK, MMP20, DEPDC5, DLGAP2, THSD7B, MIR612, SLC22A1, CDX1, RARG,
CRP, NDUFA5, MC4R, OGG1, RRM2, BANK1, FGFR1, TMCO1, CYP11B2, FAS, IREB2, PPARG, IL17RA, PDGFRA, NOD2, KDR, GDF5, MFSD2A, FCN1, SLC22A3, GABRA2, HLA-DRA, APEX1, F5, TBC1D22A,
IGHE, RAD52, FKBP5, LINGO1, GSK3B, CFH, CYP2B6, COL6A4P1, IFNL4, SUV39H1, SLC40A1, ABCF1, CTH, F2, TNFSF11, SLC16A4, TTR, OAS2, CRHR2, MUTYH, MMP2, P2RX7, MTHFR, CHRNA4, REV3L,
MED24, TPI1, ABCC11, SLC6A4, CD1E, MPZ, TGFBR3, WWC1, SLC2A2, BHMT2, PMM2, MBL2, KCTD18, INHBA, SHBG, PON1, TF, MYH9, CNTNAP2, NOCT, WDR36, ADH1C, QSOX2, CGB5, BCHE,
LIPC, MTNR1B, KCNIP4, FCRL3, ABCD1, TLR8, ANKH, THRB, DKK2, CYP2D6, TNFRSF11B, HMGB1, SLC22A2, LRP2, TLR9, IL18RAP, PARK16, LHCGR, BTG2, SLC2A1, IGF2R, CRHBP, PRNCR1, B3GALNT1, XRCC3,
CDKAL1, AGTR2, RENBP, PARL, CETP, LTC4S, NR3C2, CRYGB, MT2A, CYBB, PROX1, MDM4, IRF8, AVPR1A, ANGPTL3, IL12RB2, KLK2, TIMP1, THBS2, SIM1, TNFRSF6B, BAG4, CDKN1A, TEP1, SMUG1,
RRM2B, TP53BP1, RET, NOS2, HSPA5, LRRK2, PADI4, AFG1L, IL18R1, XKR4, PYGO2, KCNH1, PTPN13, HSPD1, MACC1, TRIM5, MPC2, SERPINE1, PTGES, PER3, GABRA1, S100B, RNASEL, EDN1, NINJ2,
GAD1, FABP3, GRM1, CD40LG, F8, CHRNA7, RNASE2, MAT1A, HTR2C, GABBR1, RARB, SLC13A2, ZNF202, MIR196A2, IL33, PTGS2, CCR1, ADGRB3, LGALS1, MPO, ACE2, IFN1@, RWDD3, IGFBP3, SRD5A2,
PPARD, CDKN2B, BTN3A2, GSTM1, PTPN1, TCL1A, HAVCR2, DNASE1L1, PSEN2, CD40, SUOX, ERCC1, ERCC5, CAT, CDX2, LOXL4, IL1R1, BARD1, CHI3L1, CALHM3, VEGFA, LIG4, DNMT1, ELMO1, UMPS,
IFNGR1, MADD, ABCC2, GSS, SOX10, IL6R, HLA-G, ADH5, HLCS, SHC3, IDDM8, FOXE1, CCNH, BHMT, SORCS1, TTC12, LCP1, ABCG1, CYP19A1, SLC17A3
